CLCN4 (Homo sapiens): relations recorded in curated interaction databases

CLCN4 interacts with ABHD5 (IntAct) [PMID 32296183]; ONECUT1 (BIND) [PMID 14988562]; TMEM9 (BioGRID) [PMID 33961781]; TMEM9B (BioGRID) [PMID 33961781]; VIRMA (BioGRID) [PMID 29507755].